Organism: Homo sapiens
Source: Harmonizome
Sets of proteins targeted by drugs by manual literature curation

## N-Acetylalanine
Genes: AKR1B1

## Nebivolol
Genes: ADRB1, ADRB2

## Naphthalene Trisulfonate
Genes: FGF1

## 10-Propargyl-5,8-Dideazafolic Acid
Genes: DHRS4L1, NQO2, TYMS

## Homatropine Methylbromide
An organic bromide salt that has formula C17H24NO3.Br. (Chemical Entities of Biological Interest Ontology, CHEBI_50373)
Genes: CHRM1, CHRM2, CHRM3, CHRM4, CHRM5

## (3e)-3-[(4-Hydroxyphenyl)Imino]-1h-Indol-2(3h)-One
Genes: PIM1

## Biperiden
Genes: CHRM1, CHRNA2

## Alosetron
Genes: CYP2E1, HTR3A

## Vildagliptin
Genes: DPP4

## Arbutamine
Genes: ADRB1, ADRB2, ADRB3

## Fentanyl
The carboxamide resulting from the formal condensation of the aryl amino group of N-phenyl-1-(2-phenylethyl)piperidin-4-amine with propanoic acid. (Chemical Entities of Biological Interest Ontology, CHEBI_119915)
Genes: CYP3A5, CYP3A7, OPRD1, OPRK1, OPRM1

## D-Tryptophan
The D-enantiomer of tryptophan. (Chemical Entities of Biological Interest Ontology, CHEBI_16296)
Genes: DAO, SLC16A10

## Zileuton
Genes: ALOX5, PTGS1, UGT1A9

## N-(M-Trifluoromethylphenyl) Phenoxazine-4,6-Dicarboxylic Acid
Genes: TTR

## Dydrogesterone
Genes: PGR

## 2,5-DICHLORO-N-(5-CHLORO-1,3-BENZOXAZOL-2-YL)BENZENESULFONAMIDE
Genes: FBP1

## [4-(6-Chloro-Naphthalene-2-Sulfonyl)-Piperazin-1-Yl]-(3,4,5,6-Tetrahydro-2h-[1,4']Bipyridinyl-4-Yl)-Methanone
Genes: PRSS1

## OCTANE-1,3,5,7-TETRACARBOXYLIC ACID
Genes: CPA1

## Arimoclomol
Genes: SOD1

## Olopatadine
Genes: HRH1, S100A1, S100A12, S100A13, S100A2, S100B

## Oxibendazole
Genes: TUBB4B

## Norelgestromin
Genes: PGR, STS

## Metocurine
Genes: CHRM2, CHRNA2

## Flucytosine
An organofluorine compound that has formula C4H4FN3O. (Chemical Entities of Biological Interest Ontology, CHEBI_5100)
Genes: DNMT1

## Milrinone
A member of the class of bipyridines that is 2-pyridone which is substituted at positions 3, 5, and 6 by cyano, pyrid-4-yl, and methyl groups, respectively. It is used (particularly intravenously, as the lactate) for the short-term management of severe heart failure. (Chemical Entities of Biological Interest Ontology, CHEBI_50693)
Genes: PDE3A

## Sodium lauryl sulfate
Genes: ALB

## 1,3,3-trimethyl-2-[(1E,3E)-3-methylpenta-1,3-dien-1-yl]cyclohexene
Genes: CRABP2

## SPP1148
Genes: ACE2, REN

## N~3~-cyclopropyl-N~4~'-(cyclopropylmethyl)-6-methylbiphenyl-3,4'-dicarboxamide
Genes: MAPK14

## Cis-4-Cyano-4-[3-(Cyclopentyloxy)-4-Methoxyphenyl]Cyclohexanecarboxylic Acid
Genes: PDE4B, PDE4D


Collection: DrugBank Drug Targets
